DOCK8 (Homo sapiens): relations recorded in MSigDB transcription factor motif sets

DOCK8 has its expression controlled by CEBPA; GABPA; GABPB2; GATA6; MEF2A; YY1.